PMC9380317-13045 2022 1327 MOESM3 ESM.xlsx-Table S7-Table S7 Top 500 Differentially Modified Gene Bodies Between MM And Its Precursors In AA Patients TEAD1
Homo sapiens, Enrichr library Rummagene transcription factors

Study: PMC9380317
Set type: gene sets mined from supplementary tables of open-access papers
Resource: https://rummagene.com/

Genes (489):
XPC, DENND2B, CD84, EAPP, IRAG1, GLOD4, PDSS2, TYW1B, CS, MFSD1, VCL, LARP4, CYP2A6, TAF1A, CYP2A13, KCNA2, CEP95, TNFRSF10B, CDCA5, SNIP1, PSMG2, CSRNP2, NRGN, CNTNAP2, OOEP,
ZFYVE9, DOCK9, RNF212B, TBCE, SUCLG2, CHRNA9, ASRGL1, DCAF7, TUBGCP5, MED12L, CHCHD10, ARHGAP44, PCP4, DAPP1, SLC47A2, CTTN, ING5, DNAJC7, PRKDC, AAMDC, SZT2, MTHFSD, CYB561A3, MACC1, ABCC12,
SMLR1, SLC6A11, KSR2, TYW1, PRPF4, FAM171A1, TXNDC15, POFUT3, ZNF445, LMTK3, TOMM20L, MPP7, TRRAP, PPHLN1, PDILT, MED24, WDR27, GPN1, TRIM63, ABCF2, ARHGAP32, CLCNKB, CCRL2, LAT, SQOR,
GRIN2A, DUOXA1, PSMA4, EFNA1, POLR1E, RHPN2, LGMN, SLC6A2, NR2C1, TRIM15, CRYBG3, CLCNKA, ZBTB7C, CNDP1, SLC2A9, RWDD4, SPRED3, NFS1, ECE1, NDUFA12, HIRA, CATSPERB, DGKD, ATP2A3, ABCA4,
SEC24A, AARS1, LMLN, GMNN, RNF185, MMRN1, HPSE, GTPBP4, SOBP, IQCK, THBS2, MDH2, NEU3, RPUSD4, FBXO15, TNNC2, ALG8, ERBIN, MAPKAPK5, NDUFV3, ADAMTS16, NINL, STARD13, MEAK7, ADAMTS12,
PCYOX1, MC2R, TRIM9, MED29, TMC7, ABI1, ITGA7, MANEAL, PITPNC1, CADPS2, LHX2, YAP1, ATP13A4, POLR3A, MTCH2, RET, NOL9, NWD2, NCAPG2, URB1, RAI14, STK35, FRMD4B, DTYMK, ZNF558,
ADGRE1, TMEM192, TPCN1, ARMC8, ALDH2, ZNF804A, AHCTF1, GEMIN2, ADARB1, MTOR, MYH14, RFC5, ZNF250, LRIT1, HIF3A, SLC47A1, ADRA2A, TAB1, ASCC1, SNRNP200, PIGT, ACAD10, LAP3, MED1, BMP2K,
XYLB, CLHC1, R3HCC1, ATP6V0A2, RNF40, TTLL8, SLC9A1, BCL2L14, ABCF2-H2BK1, KIF16B, HTATIP2, ACTN1, USP13, EIF4E2, RAPGEF4, NUP133, PRR5L, PTPN9, ATL1, ADAMTS17, CCDC86, RAD1, POLN, ZDHHC16, IPPK,
BAIAP2L1, UBIAD1, CMIP, RNF122, CALCOCO2, PRKG2, CPEB3, WASF3, MTMR14, UBFD1, NDUFAB1, CYP2A7, ZNF248, FCF1, WDR59, PUS1, DSC2, CSF1R, EXOSC10, FXYD7, COPS9, ITPKB, HACL1, RAB6A, PAK1IP1,
EIF2D, MYO6, DDX25, SERPINE2, IPO5, CADM1, SLC17A8, ADIG, PPCDC, DOCK4, MYO1B, METTL2B, NQO1, KIF18A, PSKH1, LETMD1, PIP5K1A, GRAP2, TGDS, NOB1, GINM1, TEKT5, FAN1, CD79B, DNAJA3,
TACC2, TNFRSF10D, OTOP1, UBA2, POC1A, PACS1, AOX1, MYH8, RIN3, BRD8, SCO1, NLGN1, ERCC3, CDH9, UBC, SNX20, IARS1, CDIP1, ACSM2B, NUP85, SLC22A3, CRKL, PRKACB, ZNF607, CFAP90,
ACAT2, KLHL6, BTNL2, IL36R, ENTHD1, TRIM67, CLEC1B, PTCD3, EMP2, DCXR, SNRPC, SNTN, KMT2C, RAB6C, TNFRSF10A, VPS33B, RSPH14, CCDC150, ZNF683, SIGLEC5, TPM4, ZNF142, XPNPEP3, MYOZ1, SERPINB9,
PSMD3, TEFM, XXYLT1, RHOF, ELOVL7, BET1, MAGOH, SUCNR1, APBB2, TPMT, MGMT, GBF1, MROH2B, CYP4B1, HEXIM2, DAPL1, ALDH1B1, SDHC, TRIM52, PRKCE, MSMO1, C1RL, SSBP1, DNAJB8, OGG1,
OLFM3, WDR73, MTPAP, TNFRSF10C, DUSP22, ALDH3A2, BCL2L11, IZUMO1, SESTD1, DSN1, FBXL20, PLCXD3, GCN1, SUMF2, AMMECR1L, NHSL1, ARFGEF2, LRRC3B, CA11, NOP58, GIMAP5, LRRC55, HTR2A, NAA25, NNMT,
MLIP, RBP1, ACTR5, IRS2, PCDH1, SRRM4, TANGO6, ITPRIPL1, STK24, SERPINA9, ANGPTL6, CREBL2, SLC6A16, BFAR, NCKAP5, POLR1C, CKAP2L, BBOF1, SESN2, SSC4D, ADAMTSL1, FHL3, ELAC2, SERPINI1, ASTN1,
PIH1D2, OTUD7B, ZC3H14, NOS1, PLAG1, PLAAT1, SELENON, ALG14, CEP89, KHDC4, CDK1, EVL, ZNF623, UAP1, GLRA1, CWC25, SF3B3, GSG1L2, ICAM5, EIF3K, PTPRM, SAXO1, PIGR, SLC26A3, SIGLEC14,
SEC31B, RCAN3, MLXIP, NUDT21, DDX42, EXOSC7, RDH16, SPTY2D1, NPHS1, RHPN2P1, ENY2, NT5C3A, TAOK1, RETREG3, FMO2, CATSPER1, DIXDC1, RUFY4, HROB, NEK8, DNASE2B, RASA3, MREG, CAPN8, STAM,
CYB5A, TET1, SCNN1B, MCC, SYCP2, ONECUT2, BPNT1, RAB6D, ZNF557, DSG1, ASIC4, EPB41L4B, TSLIG3B, UTP6, MYG1, MGLL, UTP4, METTL2A, CEACAM19, CENPU, SH3RF2, ARHGAP18, VPS25, PTPN21, YIPF1,
DCT, HUS1, SIPA1L2, ZDHHC5, ACSM2A, CASS4, CFAP61, SERPINA12, PARP11, TGM6, EARS2, SUPV3L1, HSD17B13, SMCO4, ATP13A5, CDH4, COL24A1, ALDH7A1, DCAF1, PRSS55, TRIM66, QDPR, HEATR4, DACT2, TIMM10B,
DBN1, UBA3, HLCS, STC2, LIMD1, PCGF6, SEMA4D, PRPF3, INO80, MTRES1, GALNT6, INTS2, SEC11C, LRRC8D
